erythrokeratodermia variabilis et progressiva 1
Xenopus laevis, Alliance of Genome Resources disease annotations

An erythrokeratodermia variabilis that has material basis in heterozygous, homozygous, or compound heterozygous mutation in GJB3 on 1p34.3.

Identifier: DOID:0111195
Synonyms: EKVP1
Parent terms: is a erythrokeratodermia variabilis; is a autosomal dominant disease; is a autosomal recessive disease
Evidence codes: IEA electronic annotation

Associated genes (2):
- gjb3.S (gap junction protein beta 3 S homeolog): implicated via orthology, IEA based on GJB3 (Hsa)
- gjb3.L (gap junction protein beta 3 L homeolog): implicated via orthology, IEA based on GJB3 (Hsa)
